microRNA set: pyridoxine biosynthetic process
Species: Homo sapiens
Database: miEAA, miRPathDB GO Biological process mature

microRNAs (8):
- hsa-miR-2115-5p
- hsa-miR-15b-5p
- hsa-miR-516b-3p
- hsa-miR-18a-5p
- hsa-miR-516a-3p
- hsa-miR-15a-5p
- hsa-miR-7162-5p
- hsa-miR-195-5p
